Organism: Macaca mulatta
Source: Gene Ontology annotations
Aspect: biological process
Evidence codes: IEA electronic annotation

Genes annotated directly (1):
- LGMN (legumain): involved in, IEA

Further genes annotated to more specific terms (20):
CBL, CBLB, CBLC, EGFR, ERRFI1, ITGA1, MVP, NUP62, PTPN2, PTPRJ, RAB7A, RNF115, RNF126, SH3GL2, SPRY1, SPRY2, SPRY3, SPRY4, TSG101, ZFYVE28

GO term: negative regulation of ERBB signaling pathway
Any process that stops, prevents or reduces the frequency, rate or extent of ERBB signaling pathway.
Identifier: GO:1901185
Synonyms: down regulation of EGF receptor family signaling pathway; down regulation of ErbB signaling; down regulation of ERBB signaling pathway; down regulation of ERBB signalling pathway; down-regulation of EGF receptor family signaling pathway; down-regulation of ErbB signaling
Parent terms: is a negative regulation of signal transduction; is a regulation of ERBB signaling pathway
Regulates: negatively regulates ERBB signaling pathway
Child terms with annotated genes: negative regulation of epidermal growth factor receptor signaling pathway (20)
